Organism: Sus scrofa
Source: Gene Ontology annotations
Aspect: biological process
Evidence codes: IEA electronic annotation; ISS sequence or structural similarity

Genes annotated directly (2):
- CLU (clusterin): involved in, IEA; ISS
- CD59 (CD59 molecule): involved in, ISS

Further genes annotated to more specific terms (9):
A0A287BLF6, C4BPB, F1S342, CD46, LOC100736569, A2M, K7GLM8, A0A287BA94, SERPING1

GO term: negative regulation of complement activation
Any process that stops, prevents, or reduces the frequency, rate or extent of complement activation.
Identifier: GO:0045916
Synonyms: down regulation of complement activation; down-regulation of complement activation; downregulation of complement activation; negative regulation of complement cascade
Parent terms: is a negative regulation of immune effector process; is a negative regulation of humoral immune response; is a regulation of complement activation
Regulates: negatively regulates complement activation
Child terms with annotated genes: negative regulation of complement activation, lectin pathway (2); negative regulation of activation of membrane attack complex (2); negative regulation of complement activation, alternative pathway (1); negative regulation of complement activation, classical pathway (7)
